TSSK3 (testis specific serine kinase 3)
Homo sapiens, KEA3, BioGRID 2021 library

Content: binding partners from BioGRID

Interacting proteins (67):
- ADAMTSL4 (ADAMTS like 4)
- ARID5A (AT-rich interaction domain 5A)
- ATP23 (ATP23 metallopeptidase and ATP synthase assembly factor homolog)
- CATSPERT (catsper channel auxiliary subunit tau)
- CENPN (centromere protein N)
- COXFA4L3 (cytochrome c oxidase associated subunit FA4L3)
- DDIT4L (DNA damage inducible transcript 4 like)
- DRG2 (developmentally regulated GTP binding protein 2)
- ECSIT (ECSIT signaling integrator)
- EFHC2 (EF-hand domain containing 2)
- EYA2 (EYA transcriptional coactivator and phosphatase 2)
- FUT9 (fucosyltransferase 9)
- GOLGA2 (golgin A2)
- GP2 (glycoprotein 2)
- HSP90AA1 (heat shock protein 90 alpha family class A member 1)
- IKZF3 (IKAROS family zinc finger 3)
- INCA1 (inhibitor of CDK, cyclin A1 interacting protein 1)
- KRT75 (keratin 75)
- KRTAP13-2 (keratin associated protein 13-2)
- KRTAP13-3 (keratin associated protein 13-3)
- LBX1 (ladybird homeobox 1)
- LHX3 (LIM homeobox 3)
- LMO2 (LIM domain only 2)
- LNX1 (ligand of numb-protein X 1)
- LZTS2 (leucine zipper tumor suppressor 2)
- MBD3L1 (methyl-CpG binding domain protein 3 like 1)
- MEI4 (meiotic double-stranded break formation protein 4)
- MRPL28 (mitochondrial ribosomal protein L28)
- MSX2 (msh homeobox 2)
- MYOG (myogenin)
- MYOZ3 (myozenin 3)
- NFKBID (NFKB inhibitor delta)
- NME4 (NME/NM23 nucleoside diphosphate kinase 4)
- OIP5 (Opa interacting protein 5)
- PBX4 (PBX homeobox 4)
- PJA1 (praja ring finger ubiquitin ligase 1)
- PLEKHG4 (pleckstrin homology and RhoGEF domain containing G4)
- PPP1R16A (protein phosphatase 1 regulatory subunit 16A)
- PRDM6 (PR/SET domain 6)
- RBBP4 (RB binding protein 4, chromatin remodeling factor)
- RBCK1 (RANBP2-type and C3HC4-type zinc finger containing 1)
- REL (REL proto-oncogene, NF-kB subunit)
- RIN3 (Ras and Rab interactor 3)
- RUSC1 (RUN and SH3 domain containing 1)
- SHISA6 (shisa family member 6)
- SLAIN1 (SLAIN family member 1)
- SPMIP6 (sperm microtubule inner protein 6)
- STAT5B (signal transducer and activator of transcription 5B)
- SYNGAP1 (synaptic Ras GTPase activating protein 1)
- TCF4 (transcription factor 4)
- TCP10L (t-complex 10 like)
- TEPSIN (TEPSIN adaptor related protein complex 4 accessory protein)
- TGM7 (transglutaminase 7)
- TLE5 (TLE family member 5, transcriptional modulator)
- TRIM35 (tripartite motif containing 35)
- TRIM50 (tripartite motif containing 50)
- TRIM54 (tripartite motif containing 54)
- TRIM9 (tripartite motif containing 9)
- TRIP6 (thyroid hormone receptor interactor 6)
- UROD (uroporphyrinogen decarboxylase)
- USP54 (ubiquitin specific peptidase 54)
- VGLL1 (vestigial like family member 1)
- VPS52 (VPS52 subunit of GARP complex)
- YJU2B (YJU2 splicing factor homolog B)
- YPEL3 (yippee like 3)
- ZBTB25 (zinc finger and BTB domain containing 25)
- ZMYND12 (zinc finger MYND-type containing 12)
